Organism: Homo sapiens
Source: Probes & Drugs

Targets (4):
- PDGFB (platelet derived growth factor subunit B): inhibitor
- MGAM (maltase-glucoamylase): inhibitor
- AMY2: inhibitor
- GAA (alpha glucosidase): inhibitor

Compound: acarbose
